Organism: Bos taurus
Source: Gene Ontology annotations
Aspect: molecular function
Evidence codes: IEA electronic annotation

Genes annotated directly (2):
- HDAC6 (histone deacetylase 6): enables, IEA
- LRRK2 (leucine rich repeat kinase 2): enables, IEA

GO term: peroxidase inhibitor activity
Binds to and stops, prevents or reduces the activity of peroxidase.
Identifier: GO:0036479
Parent terms: is a enzyme inhibitor activity
